Organism: Mus musculus (genes given as human orthologs)
Source: Harmonizome dataset MPO Gene-Phenotype Associations
Set type: phenotype
Association: gene-phenotype associations from phenotyping studies of knockout mice
Measurement: association by various assays depending on phenotype

Genes (21):
- ADAM17 (ADAM metallopeptidase domain 17)
- BCAR3 (BCAR3 adaptor protein, NSP family member)
- BMP4 (bone morphogenetic protein 4)
- COL4A1 (collagen type IV alpha 1 chain)
- CPAP (centrosome assembly and centriole elongation protein)
- CYP1B1 (cytochrome P450 family 1 subfamily B member 1)
- FGF10 (fibroblast growth factor 10)
- FOXC1 (forkhead box C1)
- FOXE3 (forkhead box E3)
- FOXF2 (forkhead box F2)
- GSK3A (glycogen synthase kinase 3 alpha)
- LGR4 (leucine rich repeat containing G protein-coupled receptor 4)
- LMX1B (LIM homeobox transcription factor 1 beta)
- MSX2 (msh homeobox 2)
- PAX6 (paired box 6)
- PEX3 (peroxisomal biogenesis factor 3)
- PPP1R13L (protein phosphatase 1 regulatory subunit 13 like)
- SH3PXD2B (SH3 and PX domains 2B)
- SIRT1 (sirtuin 1)
- VAV2 (vav guanine nucleotide exchange factor 2)
- ZEB1 (zinc finger E-box binding homeobox 1)

Gene list: iris synechia
an adhesion (synechia) of the iris to the cornea or lens of the eye that may develop from glaucoma, cataracts, uveitis, or keratitis or as a complication of surgery or trauma to the eye; synechiae may prevent or impede flow of aqueous fluid between the anterior and posterior chambers of the eye, resulting in angle closure glaucoma (Mammalian Phenotype Ontology, MP_0004222)
Link: http://www.informatics.jax.org/searches/Phat.cgi?id=MP:0004222
